ASTERRIC ACID
Homo sapiens, Harmonizome dataset DGIdb Drug Targets 2026

Link: https://dgidb.org/results?searchType=drug&searchTerms=ASTERRIC ACID
Set type: drug
Association: protein-drug associations by data aggregation and curation
Measurement: association by data aggregation

Genes (17):
UBA2, SAE1, SUMO1, GLS, WRN, BLM, RECQL, POLH, APEX1, POLB, GLP1R, FEN1, POLI, POLK, BAZ2B, IDH1, KDM4A
